# porphyrin-containing compound catabolic process

Organism: Homo sapiens
Source: Harmonizome dataset GO Biological Process Annotations 2023
Set type: biological process
Association: gene-biological process associations from curated gene annotations
Measurement: association by literature curation

The chemical reactions and pathways resulting in the breakdown of any member of a large group of derivatives or analogs of porphyrin. Porphyrin consists of a ring of four pyrrole nuclei linked each to the next at their alpha positions through a methine group. (Gene Ontology, GO_0006787)

Genes (13):
- ABCC1 (ATP binding cassette subfamily C member 1 (ABCC1 blood group))
- ABCC2 (ATP binding cassette subfamily C member 2)
- AMBP (alpha-1-microglobulin/bikunin precursor)
- BLVRA (biliverdin reductase A)
- BLVRB (biliverdin reductase B)
- HMOX1 (heme oxygenase 1)
- HMOX2 (heme oxygenase 2)
- SLCO1B1 (solute carrier organic anion transporter family member 1B1)
- SLCO1B3 (solute carrier organic anion transporter family member 1B3)
- SLCO2B1 (solute carrier organic anion transporter family member 2B1)
- UGT1A10 (UDP glucuronosyltransferase family 1 member A10)
- UGT1A4 (UDP glucuronosyltransferase family 1 member A4)
- UROD (uroporphyrinogen decarboxylase)

Link: http://amigo.geneontology.org/amigo/term/GO_0006787
